Organism: Homo sapiens
Source: KEA3, ARCHS4.coexp library
Content: genes co-expressed with the kinase across public RNA-seq samples

Co-expressed genes (300):
ABAT, ABCA2, ABCA3, ACAP3, ADAM15, ADCY6, ADCYAP1R1, ADGRG1, ADGRL1, AFDN, AGAP1, AGRN, AKT1, AP1S1, AP2B1, APC2, APH1A, APP, ARF3, ARHGAP33, ARHGAP35, ARHGAP39, ARHGEF16, ARVCF, ATN1,
ATP1A1, ATP9A, B4GALNT4, BAG6, BCAM, BCAR1, BCL9L, BICDL2, BTBD2, C1QL1, CACNA1H, CACNG4, CACNG7, CADM4, CAMSAP3, CAPN1, CASKIN2, CDC42BPB, CDC42BPG, CDC42EP4, CDH1, CDH3, CELSR1, CELSR2, CENPB,
CEP170B, CERS1, CGN, CHPF, CLDN3, CLDN7, CLIP2, CLPTM1, CLSTN1, CMTM4, CNOT12, CNTFR, CRACR2B, CRB2, CRIP2, CSPG5, CTNNA1, CTNND1, CTNND2, CTXN1, CUEDC1, CYB561, DAB2IP, DAG1, DCLK2,
DGCR2, DLG5, DNAJB2, DNAJC5, DPYSL3, DTX3, DTX4, DVL1, DVL3, DYNLL2, EFNB1, ELMO3, EPHB3, EPHB4, EPN3, EPS8L1, EPS8L2, ERBB3, ESRP2, EVPL, FADS2, FAM131B, FAM168A, FAM168B, FAM171A2,
FAM181B, FAM234A, FBXL19, FJX1, FOXJ1, FOXP4, FXYD3, GANAB, GDF1, GDI1, GFAP, GIPC1, GNA11, GNAS, GNB1, GNB2, GOLGA2P7, GOLM1, GPC1, GPR107, GRHL2, GRINA, GTF2I, GTF2IP4, GTF3C1,
HID1, HIP1R, HR, HS6ST1, IFT140, IGSF3, INPPL1, INTS1, IQCE, ITGB4, ITM2C, JAG2, JPT2, JUP, KIF1A, KRT19, LAMA5, LAMB2, LGALS3BP, LLGL1, LMTK3, LRIG1, LRP4, LRP5, LRRC10B,
LRRC4B, LSM14B, LSR, LSS, LTBP3, LZTS2, MAPK15, MAPK8IP1, MARCKSL1, MEGF8, METRN, MICALL2, MINK1, MLC1, MLLT1, MMP15, MTA1, MTCL2, MTSS2, MUC1, MYH14, NACC1, NACC2, NCOR2, NDST1,
NECTIN1, NECTIN2, NEO1, NES, NFE2L1, NHSL3, NLGN2, NOTCH3, NPDC1, NTN1, NTRK2, NUMA1, OBSL1, OLFM2, PACS2, PCDH1, PCDHGC3, PCNX3, PFKL, PIK3R2, PKP3, PLCG1, PLEKHA6, PLXNA1, PLXNB1,
PLXNB2, PLXNB3, PODXL2, PPFIA3, PPP1R16A, PPP1R26, PRKCSH, PROM2, PRR36, PRRC2A, PRRC2B, PTK7, PTMS, PTOV1, PTPA, PTPRF, PTPRS, PTPRU, RAB25, RAI1, RAPGEFL1, REPIN1, RGMA, RHPN1, RTKN,
SACK1H, SBF1, SCAF1, SCARB2, SCNN1A, SCRIB, SCRN1, SDC3, SEC16A, SELENON, SEMA3F, SEMA4B, SEPTIN3, SERINC2, SEZ6L2, SGSM2, SH3GLB2, SHC2, SHROOM3, SLC22A23, SLC25A29, SLC2A4RG, SLC39A7, SLC44A4, SLC6A9,
SMARCA4, SMOC1, SORT1, SOX2, SOX8, SPDEF, SPINT1, SPTAN1, SPTBN2, SREBF1, SREBF2, SSH3, ST14, STARD10, SYNGAP1, TAOK2, TBC1D9B, TJP3, TMC4, TMEM132A, TMEM63B, TMEM94, TNPO2, TNRC18, TOM1L2,
TRAF4, TRAF7, TRIM29, TSPAN1, TSPAN11, TSPAN3, TTYH1, TTYH3, TUBB2B, UBA1, UBE2H, VANGL2, VAV2, VSTM2L, VWA1, WDR6, WIZ, WLS, WSCD1, WWC1, ZBTB12, ZC3H7B, ZNF219, ZNF512B, ZNF664

Kinase: DDR1 (discoidin domain receptor tyrosine kinase 1)
